# oligopeptide transmembrane transporter activity

Organism: Nakaseomyces glabratus CBS 138
Source: Gene Ontology annotations
Aspect: molecular function
Evidence codes: IEA electronic annotation

Enables the transfer of oligopeptides from one side of a membrane to the other. Oligopeptides are molecules that contain a small number (2 to 20) of amino-acid residues connected by peptide linkages.

Genes annotated directly (1):
- CAGL0F07293g: enables, IEA

Further genes annotated to more specific terms (1):
STE6

Identifier: GO:0035673
Parent terms: is a transmembrane transporter activity
Child terms with annotated genes: ABC-type oligopeptide transporter activity (1)
